Organism: Homo sapiens
Source: Harmonizome dataset COMPARTMENTS Curated Protein Localization Evidence Scores
Set type: cellular component
Association: protein-cellular component associations by integrating evidence from manual literature curation
Measurement: association by literature curation

Genes (1):
MUC2

Set: mucus layer
An extracellular region part that consists of a protective layer of mucus secreted by epithelial cells lining tubular organs of the body such as the colon or secreted into fluids such as saliva. Mucus is a viscous slimy secretion consisting of mucins (i.e. highly glycosylated mucin proteins) and various inorganic salts dissolved in water, with suspended epithelial cells and leukocytes. (Gene Ontology, GO_0070701)
